absent rod-and cone-mediated responses on erg
Homo sapiens, Harmonizome dataset HPO Gene-Disease Associations

Absence of the combined rod-and-code response on electroretinogram. (Human Phenotype Ontology, HP_0007688)

Link: http://compbio.charite.de/hpoweb/showterm?id=HP:0007688
Set type: phenotype
Association: gene-phenotype associations by mapping disease genes to disease phenotypes
Measurement: association by data aggregation

Genes (8):
- RPGRIP1 (RPGR interacting protein 1)
- CERKL (CERK like autophagy regulator)
- CLRN1 (clarin 1)
- RP9 (RP9 pre-mRNA splicing factor)
- IMPDH1 (inosine monophosphate dehydrogenase 1)
- AIPL1 (AIP like 1 HSP90 co-chaperone)
- RP1 (RP1 axonemal microtubule associated)
- NR2E3 (nuclear receptor subfamily 2 group E member 3)
